chromosome/plasmid maintenance: decreased (methyl methanesulfonate)
Saccharomyces cerevisiae S288C, Saccharomyces Genome Database phenotype annotations

Parent terms: is a chromosome/plasmid maintenance: decreased

Genes whose perturbation gives this phenotype (28):
- KAR9 (Kar9p): overexpression, systematic mutation set PMID:27551064
- ECM23 (Ecm23p): overexpression, systematic mutation set PMID:27551064
- CUR1 (Cur1p): overexpression, systematic mutation set PMID:27551064
- RAD27 (multifunctional nuclease RAD27): overexpression, systematic mutation set PMID:27551064
- NDT80 (transcription factor NDT80): overexpression, systematic mutation set PMID:27551064
- ESC1 (Esc1p): overexpression, systematic mutation set PMID:27551064
- YPR196W (putative maltose-responsive transcription factor): overexpression, systematic mutation set PMID:27551064
- PIF1 (DNA helicase PIF1): overexpression, systematic mutation set PMID:27551064
- DNA2 (bifunctional ATP-dependent DNA helicase/ssDNA endodeoxyribonuclease DNA2): overexpression, systematic mutation set PMID:27551064
- RDH54 (DNA-dependent ATPase RDH54): overexpression, systematic mutation set PMID:27551064
- HST4 (NAD-dependent histone deacetylase HST4): overexpression, systematic mutation set PMID:27551064
- AFT2 (Aft2p): overexpression, systematic mutation set PMID:27551064
- HST3 (NAD-dependent histone deacetylase HST3): overexpression, systematic mutation set PMID:27551064
- RPL19A (60S ribosomal protein eL19 RPL19A): overexpression, systematic mutation set PMID:27551064
- RTT107 (Rtt107p): overexpression, systematic mutation set PMID:27551064
- CDC5 (polo kinase CDC5): overexpression, systematic mutation set PMID:27551064
- KAP122 (Kap122p): overexpression, systematic mutation set PMID:27551064
- MPH1 (3'-5' DNA helicase): overexpression, systematic mutation set PMID:27551064
- AFT1 (DNA-binding transcription factor AFT1): overexpression, systematic mutation set PMID:27551064
- UBP12 (putative ubiquitin-specific protease UBP12): overexpression, systematic mutation set PMID:27551064
- PHD1 (Phd1p): overexpression, systematic mutation set PMID:27551064
- RLM1 (Rlm1p): overexpression, systematic mutation set PMID:27551064
- MKS1 (Mks1p): overexpression, systematic mutation set PMID:27551064
- TDP1 (tyrosyl-DNA phosphodiesterase 1): overexpression, systematic mutation set PMID:27551064
- PSO2 (DNA cross-link repair protein PSO2): overexpression, systematic mutation set PMID:27551064
- CDC53 (cullin CDC53): overexpression, systematic mutation set PMID:27551064
- UBP10 (ubiquitin-specific protease UBP10): overexpression, systematic mutation set PMID:27551064
- TOP1 (DNA topoisomerase 1): overexpression, systematic mutation set PMID:27551064
